microRNA set: ZNF215
Species: Homo sapiens
Database: miEAA, miRTarBase mature

microRNAs (17):
hsa-miR-1257 hsa-miR-5572 hsa-miR-1825 hsa-miR-450a-2-3p hsa-miR-4260 hsa-miR-129-5p hsa-miR-199a-5p hsa-miR-613 hsa-miR-1-3p hsa-miR-100-5p hsa-miR-4302 hsa-miR-3925-3p hsa-miR-766-3p hsa-miR-206 hsa-miR-192-5p hsa-miR-199b-5p hsa-miR-215-5p
